Organism: Homo sapiens
Source: Probes & Drugs

Targets (218):
- TESK1: biochemical pActivity 5.62
- FGR: biochemical pActivity 6.72
- CSNK1G2: biochemical pActivity 6.02
- CHEK2: biochemical pActivity 6.44
- RIPK1: biochemical pActivity 6.68
- CDK9: biochemical pActivity 6.72
- MAPK13 (mitogen-activated protein kinase 13): biochemical pActivity 7.89
- TYRO3: biochemical pActivity 5.8
- HIPK4: biochemical pActivity 8.41
- DDR2: biochemical pActivity 7.96
- DSTYK: biochemical pActivity 6.44
- CLK1: biochemical pActivity 6.96
- CSNK1E: biochemical pActivity 5.4
- CSNK1D: biochemical pActivity 5.6
- PRKX: biochemical pActivity 5.36
- NEK9: biochemical pActivity 5.75
- FGFR4: biochemical pActivity 5.85
- CDK19: biochemical pActivity 8.82
- BMX: biochemical pActivity 5.24
- STK4: biochemical pActivity 5.52
- TTK: biochemical pActivity 6.64
- DAPK3: biochemical pActivity 5.5
- MAPK8: biochemical pActivity 6.34
- CDPK1: biochemical pActivity 8.07
- DDR1: biochemical pActivity 9.16
- ACVR2B: biochemical pActivity 5.85
- RPS6KA4: biochemical pActivity 5.72
- MST1R (macrophage stimulating 1 receptor): biochemical pActivity 6.32
- CAMK1: biochemical pActivity 5.52
- RIPK4: biochemical pActivity 6.75
- CHUK: biochemical pActivity 7.39
- FER: biochemical pActivity 6.23
- ULK2: biochemical pActivity 6.44
- HIPK3 (homeodomain interacting protein kinase 3): biochemical pActivity 8.4
- FGFR2: biochemical pActivity 5.72
- MAP3K19: biochemical pActivity 6.92
- FGFR1: biochemical pActivity 6.21
- EPHA1: biochemical pActivity 5.27
- CDK2: biochemical pActivity 6.24
- NEK5: biochemical pActivity 5.96
- TEK (TEK receptor tyrosine kinase): biochemical pActivity 7.72
- MAP3K13 (mitogen-activated protein kinase kinase kinase 13): biochemical pActivity 6.13
- STK38L: biochemical pActivity 5.68
- ITK: biochemical pActivity 6.0
- MYO3A: biochemical pActivity 7.39
- FES: biochemical pActivity 6.44
- EPHB2: biochemical pActivity 6.89
- BRAF: biochemical pActivity 6.33
- MINK1: biochemical pActivity 8.11
- RIOK2: biochemical pActivity 6.26
- LATS2: inhibitor; biochemical pActivity 5.52
- MET: biochemical pActivity 5.74
- LATS1: inhibitor; biochemical pActivity 6.33
- EIF2AK2: biochemical pActivity 5.96
- CAMK4: biochemical pActivity 5.43
- CDK16: biochemical pActivity 6.38
- PRKD2: biochemical pActivity 6.02
- PRKCQ: biochemical pActivity 5.66
- SRC: biochemical pActivity 6.47
- STK39: biochemical pActivity 5.82
- RIPK2: biochemical pActivity 5.96
- CIT: biochemical pActivity 7.28
- TNK1: biochemical pActivity 7.22
- CSNK1G1: biochemical pActivity 6.0
- MAPK9: biochemical pActivity 7.25
- NEK1: biochemical pActivity 5.28
- TGFBR2: biochemical pActivity 6.58
- EPHA8: biochemical pActivity 7.75
- HIPK2: biochemical pActivity 8.14
- CDK14: biochemical pActivity 7.77
- NEK6: biochemical pActivity 5.6
- PRKACB: biochemical pActivity 6.58
- ABL1: biochemical pActivity 8.14
- CDK18: biochemical pActivity 7.27
- MERTK: biochemical pActivity 6.43
- MAP3K1: biochemical pActivity 5.75
- MAP2K5: biochemical pActivity 7.13
- PRKACA: biochemical pActivity 5.43
- MAPK15: biochemical pActivity 7.03
- MAP3K6: biochemical pActivity 5.1
- ABL2: biochemical pActivity 8.47
- FLT3: inhibitor; biochemical pActivity 6.92; drug target
- CDKL3: biochemical pActivity 8.28
- MAPK10: biochemical pActivity 6.12
- DYRK2: biochemical pActivity 6.68
- MATK: biochemical pActivity 5.89
- SIK1: biochemical pActivity 5.77
- MAP2K3: biochemical pActivity 5.66
- MAP4K1: biochemical pActivity 6.68
- SRMS: biochemical pActivity 7.14
- CAMKK1: biochemical pActivity 6.66
- STK3: biochemical pActivity 6.07
- HCK (HCK proto-oncogene, Src family tyrosine kinase): biochemical pActivity 6.06
- PRKD3: biochemical pActivity 5.82
- MAK (male germ cell associated kinase): biochemical pActivity 6.0
- IRAK1: biochemical pActivity 6.89
- TNIK (TRAF2 and NCK interacting kinase): biochemical pActivity 7.16
- AXL: biochemical pActivity 6.24
- AURKB: biochemical pActivity 5.36
- BLK: biochemical pActivity 7.52
- CDKL2: biochemical pActivity 9.28
- MAP2K4: biochemical pActivity 6.0
- CAMK1D: biochemical pActivity 5.36
- GSK3A: biochemical pActivity 5.07
- MUSK: biochemical pActivity 8.51
- TYK2: biochemical pActivity 5.72
- SGK3: biochemical pActivity 6.82
- LTK: biochemical pActivity 6.8
- PDGFRA: biochemical pActivity 7.57
- JAK1: biochemical pActivity 7.13
- LYN: biochemical pActivity 7.85
- MAP4K4: biochemical pActivity 7.82
- CLK4: biochemical pActivity 6.54
- TAOK3 (TAO kinase 3): biochemical pActivity 8.24
- MKNK1: biochemical pActivity 7.58; cellular pActivity 5.75
- FRK: biochemical pActivity 7.58
- STK25: biochemical pActivity 5.92
- ERN1: biochemical pActivity 5.22
- PDGFRB: biochemical pActivity 8.09
- CDK4 (cyclin dependent kinase 4): biochemical pActivity 6.04
- CLK2: biochemical pActivity 5.75
- CDKL5 (cyclin dependent kinase like 5): biochemical pActivity 8.18
- NTRK1: biochemical pActivity 6.5
- MAP3K7: biochemical pActivity 8.82
- MAP3K2: biochemical pActivity 5.64
- MAP3K20: biochemical pActivity 8.64
- CAMKK2 (calcium/calmodulin dependent protein kinase kinase 2): biochemical pActivity 6.66
- CDK15: biochemical pActivity 7.08
- ULK1: biochemical pActivity 5.43
- CILK1: biochemical pActivity 5.6
- CSK: biochemical pActivity 5.64
- MAPK14: biochemical pActivity 7.14
- CDK13: biochemical pActivity 9.03
- ROS1: biochemical pActivity 5.77
- JAK2: biochemical pActivity 6.04
- STK10: biochemical pActivity 9.04
- MAP4K3 (mitogen-activated protein kinase kinase kinase kinase 3): biochemical pActivity 6.72
- MAP2K7: biochemical pActivity 7.08
- CLK3: biochemical pActivity 5.26
- FGFR3: biochemical pActivity 5.46
- DLK1: biochemical pActivity 5.6
- RPS6KB1: biochemical pActivity 6.92
- CDKL1: biochemical pActivity 7.89
- PLK3 (polo like kinase 3): biochemical pActivity 5.09
- ULK3: biochemical pActivity 7.24
- KIT: inhibitor; biochemical pActivity 6.3
- MAPK11: biochemical pActivity 6.37
- TAOK2: biochemical pActivity 7.36
- KDR: inhibitor; biochemical pActivity 6.77; cellular pActivity 6.64
- RPS6KA5: biochemical pActivity 6.14
- STK36: biochemical pActivity 5.89
- RAF1: biochemical pActivity 6.03
- LIMK2: biochemical pActivity 5.75
- CDK11B: biochemical pActivity 5.85
- MYLK2: biochemical pActivity 6.48
- LCK: biochemical pActivity 7.96
- PTK2B: biochemical pActivity 6.28
- MAP4K2: biochemical pActivity 7.05
- EGFR: biochemical pActivity 6.01
- MAP3K11: biochemical pActivity 5.4
- NEK4: biochemical pActivity 6.34
- MELK: biochemical pActivity 6.08
- MKNK2: biochemical pActivity 8.52; cellular pActivity 7.7
- ROCK1: biochemical pActivity 5.82
- ALK: biochemical pActivity 5.85
- AURKA (aurora kinase A): biochemical pActivity 5.8
- PRKD1: biochemical pActivity 5.92
- STK24: biochemical pActivity 5.89
- EPHB1: biochemical pActivity 6.75
- RPS6KA2: biochemical pActivity 5.96
- MAP3K12: biochemical pActivity 5.6
- LRRK2 (leucine rich repeat kinase 2): biochemical pActivity 6.0
- RPS6KA6: biochemical pActivity 5.4
- MAP4K5: biochemical pActivity 6.46
- ANKK1: biochemical pActivity 6.2
- SLK: biochemical pActivity 7.64
- INSR: biochemical pActivity 5.66
- ROCK2: biochemical pActivity 6.36
- CDK8: biochemical pActivity 8.85
- EPHA4: biochemical pActivity 6.4
- MYO3B: biochemical pActivity 7.08
- IKBKB: biochemical pActivity 6.96
- TNNI3K: biochemical pActivity 6.77
- YES1: biochemical pActivity 6.58
- EPHA3: biochemical pActivity 7.1
- STK33: biochemical pActivity 5.92
- CSNK1G3 (casein kinase 1 gamma 3): biochemical pActivity 7.01
- LIMK1: biochemical pActivity 6.11
- MAPK12: biochemical pActivity 7.54
- RET: inhibitor; biochemical pActivity 6.06
- CDK5: biochemical pActivity 6.13
- AURKC: biochemical pActivity 6.13
- SYK: biochemical pActivity 6.22
- NLK: biochemical pActivity 6.8
- FYN: biochemical pActivity 7.3
- EPHA7: biochemical pActivity 5.96
- NTRK3: biochemical pActivity 7.47
- INSRR (insulin receptor related receptor): biochemical pActivity 5.85
- FLT4: biochemical pActivity 6.92
- PRKAA1: biochemical pActivity 5.85
- EPHA2: biochemical pActivity 6.8
- CSF1R: biochemical pActivity 8.24
- JAK3: biochemical pActivity 6.58
- FLT1: biochemical pActivity 7.07
- STK35: biochemical pActivity 7.8
- GAK (cyclin G associated kinase): biochemical pActivity 5.89
- NTRK2: biochemical pActivity 6.72
- EPHA6: biochemical pActivity 6.42
- TAOK1: biochemical pActivity 6.92
- CDK11A: biochemical pActivity 5.96
- TIE1: biochemical pActivity 9.54
- CDK3: biochemical pActivity 6.97
- CDK7: biochemical pActivity 8.34
- HIPK1: biochemical pActivity 6.77
- EPHA5: biochemical pActivity 6.85
- CDK17: biochemical pActivity 7.82
- PAK3: biochemical pActivity 5.4
- BCR: biochemical pActivity 6.24

Compound: AST-487
